# IL2VL

Organism: Caenorhabditis elegans
Source: WormBase anatomy annotations

Inner labial neuron

Genes expressed here (61):
- ace-3 (Carboxylic ester hydrolase): WBPaper00049020 | enriched, WBPaper00061340
- ace-4 (Carboxylic ester hydrolase): WBPaper00049020
- arrd-4 (Arrestin C-terminal-like domain-containing protein): WBPaper00060815
- asic-2 (Degenerin-like protein asic-2): WBPaper00053550 | enriched, WBPaper00061340; WBPaper00061651; WBPaper00065841
- ccpp-1 (Cytosolic carboxypeptidase 1): WBPaper00040278
- cfi-1 (AT-rich interactive domain-containing protein cfi-1): WBPaper00005226 | enriched, WBPaper00061340; WBPaper00061651; WBPaper00065841
- cha-1 (Choline O-acetyltransferase): WBPaper00044605
- che-2 (WD_REPEATS_REGION domain-containing protein): WBPaper00003761 | enriched, WBPaper00061340; WBPaper00065841
- cho-1 (High-affinity choline transporter 1): WBPaper00044605; WBPaper00049020 | enriched, WBPaper00061651
- cil-7 (CILiary localization): WBPaper00046900 | enriched, WBPaper00061340; WBPaper00061651; WBPaper00065841
- clhm-1 (Calcium homeostasis modulator protein): WBPaper00043972 | enriched, WBPaper00061651; WBPaper00065841
- daf-1 (Cell surface receptor daf-1): WBPaper00004282
- daf-19 (RFX-like transcription factor daf-19): WBPaper00037652 | enriched, WBPaper00061340; WBPaper00061651
- daf-25 (Dauer abnormal formation protein 25): WBPaper00037836
- daf-37 (G-protein coupled receptor daf-37): WBPaper00041157
- daf-38 (G-protein coupled receptor daf-38): WBPaper00041157
- ddn-1 (Protein containing ALS2cr12 (ALS2CR12) signature): WBPaper00053550
- des-2 (Acetylcholine receptor DES-2-like protein;Acetylcholine receptor subunit alpha-type des-2): WBPaper00003338
- dma-1 (LRRCT domain-containing protein): WBPaper00060449
- dop-3 (Dopamine receptor 3): WBPaper00060815
- dop-6 (G-protein coupled receptors family 1 profile domain-containing protein): WBPaper00050525; WBPaper00060815
- dyf-3 (Clusterin-associated protein 1 homolog): WBPaper00024960 | enriched, WBPaper00061340; WBPaper00061651; WBPaper00065841
- egl-2 (Potassium voltage-gated channel protein eag): WBPaper00003771 | enriched, WBPaper00061340; WBPaper00065841
- enpp-1 (Ectonucleotide pyrophosphatase/phosphodiesterase C27A7.1;NUC domain-containing protein): WBPaper00062669
- exc-7 (RRM domain-containing protein): WBPaper00058767 | enriched, WBPaper00061340
- gcy-19 (Guanylate cyclase): WBPaper00027174
- klp-6 (Kinesin-like protein): WBPaper00025021; WBPaper00060815 | enriched, WBPaper00061340; WBPaper00061651; WBPaper00065841
- kpc-1 (Furin-like protease kpc-1): WBPaper00044031
- lag-2 (Protein lag-2): WBPaper00031997
- lgc-38 (Gamma-aminobutyric acid receptor subunit beta): WBPaper00050266
- lgc-53 (Neur_chan_memb domain-containing protein): WBPaper00050525
- lgc-56 (Ligand-Gated ion Channel;Ligand-gated ion channel 50): uncertain, WBPaper00060815
- lin-41 (Protein lin-41): WBPaper00061922
- lys-1 (Lysozyme-like protein 1): WBPaper00005382
- mapk-15 (Mitogen-activated protein kinase 15): WBPaper00051560; WBPaper00053550 | enriched, WBPaper00061340
- ncr-1 (NPC intracellular cholesterol transporter 1 homolog 1): WBPaper00024550 | enriched, WBPaper00065841
- nphp-2 (ANK_REP_REGION domain-containing protein): WBPaper00040842 | enriched, WBPaper00061340; WBPaper00065841
- npr-10 (G-protein coupled receptors family 1 profile domain-containing protein): WBPaper00061871
- npr-5 (G-protein coupled receptors family 1 profile domain-containing protein): WBPaper00033064
- oig-1 (Immunoglobulin domain-containing protein oig-1): uncertain
- osm-3 (Osmotic avoidance abnormal protein 3): WBPaper00002154 | enriched, WBPaper00061340; WBPaper00061651; WBPaper00065841
- osm-6 (Intraflagellar transport protein 52 C-terminal domain-containing protein): WBPaper00002980 | enriched, WBPaper00061340; WBPaper00065841
- osm-9 (Ion transport domain-containing protein): WBPaper00002930
- pnc-1 (nicotinamidase): WBPaper00045161 | enriched, WBPaper00061340; WBPaper00061651
- rab-28 (Ras-related protein Rab-28): WBPaper00059362 | enriched, WBPaper00061340
- sax-7 (Fibronectin type-III domain-containing protein;Neuroglian): enriched, WBPaper00061340 | uncertain
- sox-2 (HMG box domain-containing protein;Transcription factor sox-2): WBPaper00047042; WBPaper00048517 | enriched, WBPaper00061340; WBPaper00061651; WBPaper00065841
- spg-20 (Inheritance of peroxisomes protein 1): WBPaper00053550
- srab-12 (Serpentine Receptor, class AB (class A-like)): WBPaper00024667
- srg-5 (Serpentine receptor class gamma-5): WBPaper00053510
- srh-71 (Serpentine Receptor, class H): WBPaper00053510
- srr-7 (Gustatory receptor): WBPaper00053510
- tba-6 (Tubulin alpha chain): WBPaper00036195 | enriched, WBPaper00061340; WBPaper00061651; WBPaper00065841
- tcl-2 (T-cell defective protein 2): WBPaper00005832
- top-1 (DNA topoisomerase 1): WBPaper00040927
- ttll-11 (Tubulin polyglutamylase ttll-11): WBPaper00053343 | enriched, WBPaper00061340; WBPaper00065841
- unc-17 (Vesicular acetylcholine transporter unc-17): WBPaper00044605; WBPaper00049020; WBPaper00060815
- unc-39 (Homeobox protein unc-39): WBPaper00060815 | enriched, WBPaper00061340; WBPaper00065841
- unc-5 (Netrin receptor unc-5): WBPaper00003924
- unc-86 (Transcription factor unc-86): WBPaper00001357; WBPaper00060123; WBPaper00060815 | enriched, WBPaper00061340; WBPaper00061651; WBPaper00065841
- unc-9 (Innexin;Innexin unc-9): WBPaper00034741

Genes expressed here: WBPaper00060123 (12):
- ceh-44 (Homeobox protein cut-like ceh-44)
- ceh-48 (One cut domain family member)
- ceh-39 (Homeobox protein ceh-39)
- ceh-74 (Homeobox domain-containing protein)
- ceh-88 (Homeobox domain-containing protein)
- ceh-21 (Homeobox protein ceh-21)
- ceh-41 (Homeobox domain-containing protein)
- ceh-30 (Homeobox protein ceh-30)
- ceh-38 (Homeobox protein ceh-38;One cut domain family member)
- ceh-100 (Homeobox domain-containing protein)
- ceh-58 (Homeobox domain-containing protein)
- ceh-82 (Homeobox domain-containing protein)

Genes expressed here: enriched, WBPaper00061340 (147):
Y17D7B.10, C33A12.3, nrx-1, F26A1.3, rom-2, nhr-63, xbx-4, mksr-1, tps-2, agr-1, T10B5.4, tmem-138, tmem-107, marc-3, glr-8, lgc-47, K11H12.7, nhr-112, dyf-19, tmem-17, zmp-5, ZK816.1, K07F5.8, F36D4.1, W06F12.3,
C37C3.17, C05G5.5, F44E2.10, M110.9, F49H12.3, chtb-3, cfap-36, ceh-31, W05H12.1, F45E1.1, nhr-50, arl-13, bre-1, tmem-218, C06E7.2, sym-3, F55D12.1, kola-3, gasr-8, che-13, nhr-154, dyf-6, cdka-1, npr-16, nhr-55,
ncam-1, F41E7.9, F48E8.8, glb-23, H03A11.2, C04A11.2, rig-5, ZK813.5, hsd-2, dhhc-14, ric-19, C44B11.1, Y54G2A.26, F19G12.11, C43H6.6, his-35, acbp-7, C30A5.16, C05E11.3, nssp-56, aqp-12, pdxk-1, cat-6, ZK287.1, ccdc-149,
npr-43, sad-1, Y102A11A.2, D1081.6, dop-5, nlp-48, cutl-15, F47D12.7, tbc-7, Y38E10A.2, C08F1.8, C17H12.10, cle-1, C09D4.1, nhr-143, C56C10.9, lhpp-1, cka-2, R102.2, F48E3.9, rop-1, talp-3, Y64G10A.7, pgal-1, ZK757.2,
F58A6.2, rig-3, tpan-1, C54G6.2, M01D1.12, F19G12.3, M03E7.2, C29F7.3, C36B1.11, C25E10.5, fkh-8, R01H2.8, C02B10.3, fmil-1, gst-11, nhr-44, ceh-8, dyf-7, cfap-20, amt-2, npr-6, Y102A11A.9, M01A8.1, F30F8.5, egl-18,
W06F12.2, F46C5.2, shw-3, K07C11.10, bbs-1, gogo-1, nlp-6, lagr-1, unc-53, bbln-1, mksr-2, C31H2.14, lfi-1, dylt-2, xbx-1, nssp-32, Y50C1A.2, hhat-2, F13E9.11, W02F12.2, wrk-1, AH9.6

Genes expressed here: enriched, WBPaper00061340; WBPaper00061651; WBPaper00065841 (52):
arl-3 arrd-28 bbs-5 bbs-8 C24A3.1 C27A2.8 C33A12.4 C41G7.7 C54H2.4 C56E6.4 cah-2 cdkl-1 cepr-104.1 cepr-104.3 che-12 clc-31 clec-194 cwp-4 ddn-2 ddn-3 F02D8.4 F09B12.5 F14B6.2 F15E6.9 F31F7.2
F48E3.2 H12D21.10 H13N06.7 hil-7 ift-20 ift-81 jbts-14 K05F1.13 K12B6.4 nhr-213 nssp-4 nssp-59 nssp-71 nssp-75 pacl-1 poml-1 ptp-8 R12H7.4 T01G6.1 T06D8.2 T08G11.3 T08G5.1 T10B10.8 tbb-4 W07G1.1
Y50D4B.1 zchc-1A

Genes expressed here: enriched, WBPaper00061340; WBPaper00065841 (61):
bbs-2, ttm-5, osm-12, pfut-1, paf-1, che-3, ccep-290, osm-1, iglr-3, ZC132.11, ZC13.2, osm-5, nssp-73, dyf-5, che-11, tank-1, mks-1, dyf-18, dyf-2, T02G5.3, acc-4, F40F8.12, wdr-60, nphp-1, K08F8.7,
cah-1, CC8.3, T28F2.1, ift-74, F53G12.4, F59B10.2, R102.1, daf-10, lgc-20, R07E5.17, mks-6, degl-1, tmem-231, nssp-65, meic-1, tctn-1, spe-49, ift-139, mks-3, bbs-4, osta-1, nphp-4, dyf-1, fbxb-69, bbs-9,
dyf-13, mks-5, ifta-1, best-22, mec-6, mig-39, C30A5.10, egl-23, egas-4, ifta-2, F01E11.3

Genes expressed here: enriched, WBPaper00061340; WBPaper00061651 (17):
- T24A6.7 (NADAR domain-containing protein)
- C01G5.25 (uncharacterized protein)
- F59G1.4 (LisH domain-containing protein;VQ domain-containing protein)
- tbcb-1 (Tubulin-specific chaperone B)
- E02A10.3 (EF-hand domain-containing protein)
- fbxa-13 (F-box domain-containing protein)
- ptl-1 (Microtubule-associated protein)
- inpp-1 (Inositol polyphosphate-related phosphatase domain-containing protein)
- mks-2 (MecKel-Gruber Syndrome (MKS) homolog)
- F11A10.6 (Transmembrane protein 115)
- sto-5 (Band 7 domain-containing protein)
- ugt-50 (Putative UDP-glucuronosyltransferase ugt-50;UDP-glucuronosyltransferase;glucuronosyltransferase)
- clc-6 (Clc-like protein)
- tppp-1 (Tubulin polymerization-promoting protein homolog)
- Y57E12AR.1 (BPTI/Kunitz inhibitor domain-containing protein)
- F37C4.5 (Protein F37C4.5)
- pugs-4 (C6 domain-containing protein)

Genes expressed here: enriched, WBPaper00061651 (46):
avr-14, C06B3.6, C32D5.8, C34B4.3, cab-1, cah-6, cepr-104.2, cla-1, crt-1, cysl-1, D1081.4, F02E11.7, F30A10.3, F38B7.3, F46G11.4, F49E2.5, F54G2.1, flp-16, flp-5, glb-20, hex-2, hot-9, hsp-25, hsp-90, ins-18,
melo-1, ndua-8, nlp-9, nssp-15, nssp-57, osta-2, pghm-1, plp-1, R13H4.5, rfip-1, rpl-19, rps-10, T19D12.6, T23F2.3, tag-322, tmem-135, tni-1, unc-54, ZC487.1, zip-2, ZK1320.13

Genes expressed here: enriched, WBPaper00061651; WBPaper00065841 (26):
- B0252.5 (uncharacterized protein)
- best-9 (Bestrophin homolog 9)
- C16D9.5 (Alpha-1,6-mannosyl-glycoprotein 6-beta-N-acetylglucosaminyltransferase)
- C18F10.2 (WSN domain-containing protein)
- C18G1.8 (L-Fucosyltransferase)
- C30F2.2 (RING-type domain-containing protein)
- C49G7.12 (Glycosyltransferase family 17 protein)
- C50D2.6 (CPG4 domain-containing protein)
- cpna-4 (Copine C-terminal domain-containing protein)
- degl-2 (DEGenerin channel-Like)
- del-4 (Amiloride-sensitive sodium channel)
- egas-1 (EGF-like domain-containing protein)
- F10E9.1 (uncharacterized protein)
- flp-11 (SPLDEEDFAPESPLQ-amide)
- flp-32 (FMRF-Like Peptide)
- M7.8 (aralkylamine N-acetyltransferase)
- nekl-4 (Serine/threonine-protein kinase D1044.8)
- nlp-43 (Neuropeptide-Like Protein)
- nssp-14 (uncharacterized protein)
- oac-57 (Acyl_transf_3 domain-containing protein)
- parg-2 (Poly(ADP-ribose) glycohydrolase 2)
- swt-4 (Sugar transporter SWEET)
- unc-103 (Cyclic nucleotide-binding domain-containing protein;Potassium voltage-gated channel unc-103)
- Y6B3B.7 (Activin_recp domain-containing protein)
- ZK616.1 (RRM domain-containing protein)
- znf-474 (C2HC/C3H-type domain-containing protein)

Genes expressed here: enriched, WBPaper00065841 (107):
Y45G12C.1 glc-4 oac-19 C52B11.5 bre-2 R03G8.6 Y53G8AM.4 sptl-2 C56E10.3 glb-28 C04E6.12 oac-48 C33B4.4 glc-3 F59A7.14 R10E9.2 F14H3.15 F28G4.3 ins-15 nssp-8 dmsr-6 T05F1.7 fut-5 R12C12.9 fbxa-18
rabr-2 F22F4.4 Y60A9.1 tbx-2 Y55F3C.13 F02C12.2 egas-2 ins-1 nlp-69 B0024.15 fbxa-100 C16D9.3 elo-9 Y75B8A.33 fbxa-88 M7.12 Y73B6A.2 egas-3 grl-8 C05B5.4 R12B2.3 C06E1.7 gst-40 F28G4.4 srh-39
R05G6.1 gtnt-11 F15H10.7 F26F2.10 srd-49 gtnt-1 M110.8 maph-9 F13H10.9 nssp-68 nssp-66 ZK994.6 cng-1 npr-45 T20B12.4 ZK1055.2 npr-37 Y113G7A.14 oac-8 fut-6 F14D7.8 C06A8.6 Y39E4B.5 anr-7 B0563.7
nhr-225 tat-6 nssp-87 F47B8.10 Y39G8C.2 F28B4.4 trf-2 ptr-25 C03C11.1 flp-14 otpl-4 cwp-2 mihp-1 snt-5 B0496.11 ctg-2 C05G5.7 C09H10.4 warf-1 F57B1.6 aman-3 srh-280 F58E6.11 fmi-1 sms-5
glb-13 gtnt-10 abu-2 F37C12.14 F54G2.2 inx-3 gei-13

Identifier: WBbt:0004538
Parent terms: is a IL2 neuron; is a head neuron; part of IL sensillum ventral left; part of anterior ganglion (post)
